vascular endothelial growth factor receptor 3 binding
Homo sapiens, Gene Ontology annotations

Binding to a vascular endothelial growth factor receptor 3.

Identifier: GO:0043185
Synonyms: fms-like-tyrosine kinase (Flt)-4 binding; VEGF receptor 3 binding; VEGFR 3 binding
Parent terms: is a vascular endothelial growth factor receptor binding
Aspect: molecular function
Evidence codes: IBA biological aspect of ancestor; IEA electronic annotation; IPI physical interaction

Genes annotated directly (2):
- VEGFC (vascular endothelial growth factor C): enables, IPI with FLT4 PMID:23878260; IBA; IEA
- VEGFD (vascular endothelial growth factor D): enables, IEA
